GO term: dichotomous subdivision of terminal units involved in ureteric bud branching
Species: Homo sapiens
Database: Gene Ontology annotations
Description: The process in which a ureteric bud bifurcates at its end.
Identifier: GO:0060678
Synonyms: bifid subdivision of terminal units involved in ureteric bud branching
Parent terms: is a dichotomous subdivision of an epithelial terminal unit; part of branching involved in ureteric bud morphogenesis
Aspect: biological process
Evidence codes: IEA electronic annotation; ISS sequence or structural similarity

Genes annotated directly (1):
- FOXD1 (forkhead box D1): involved in, ISS; IEA
